Organism: Homo sapiens
Source: Enrichr library Virus-Host PPI P-HIPSTer 2020
Set type: human proteins that interact, or are predicted to interact, with a virus or viral protein
Resource: http://phipster.org/

Genes (9):
- HSP90AA1 (heat shock protein 90 alpha family class A member 1)
- SRC (SRC proto-oncogene, non-receptor tyrosine kinase)
- GRB2 (growth factor receptor bound protein 2)
- STAT1 (signal transducer and activator of transcription 1)
- B2M (beta-2-microglobulin)
- BRCA1 (BRCA1 DNA repair associated)
- STAT3 (signal transducer and activator of transcription 3)
- ESR1 (estrogen receptor 1)
- CD8A (CD8 subunit alpha)

Gene set: Human betaherpesvirus 7 nuclear egress membrane protein (gene: U34)
